Gene list: gdp
Species: Homo sapiens
Database: Harmonizome dataset GeneRIF Biological Term Annotations
Description: A purine ribonucleoside 5'-diphosphate that has formula C10H15N5O11P2. (Chemical Entities of Biological Interest Ontology, CHEBI_17552)
Set type: biological term
Association: gene-biological term associations from literature-supported statements describing functions of genes
Measurement: association by literature curation

Genes (29):
- RALA (RAS like proto-oncogene A)
- NOL8 (nucleolar protein 8)
- GDPGP1 (GDP-D-glucose phosphorylase 1)
- GEM (GTP binding protein overexpressed in skeletal muscle)
- RAB6B (RAB6B, member RAS oncogene family)
- USP6 (ubiquitin specific peptidase 6)
- RHEB (Ras homolog, mTORC1 binding)
- DOCK9 (dedicator of cytokinesis 9)
- ARHGDIA (Rho GDP dissociation inhibitor alpha)
- RALGPS1 (Ral GEF with PH domain and SH3 binding motif 1)
- LRRK2 (leucine rich repeat kinase 2)
- EEF1A1 (eukaryotic translation elongation factor 1 alpha 1)
- RAN (RAN, member RAS oncogene family)
- RAB27A (RAB27A, member RAS oncogene family)
- HERC1 (HECT and RLD domain containing E3 ubiquitin protein ligase family member 1)
- RAB11A (RAB11A, member RAS oncogene family)
- ARF4 (ARF GTPase 4)
- EEF1B2 (eukaryotic translation elongation factor 1 beta 2)
- BCAR3 (BCAR3 adaptor protein, NSP family member)
- LRRK1 (leucine rich repeat kinase 1)
- TPT1 (tumor protein, translationally-controlled 1)
- FRMD7 (FERM domain containing 7)
- ARF1 (ARF GTPase 1)
- NUDT1 (nudix hydrolase 1)
- RAC1 (Rac family small GTPase 1)
- RAB9A (RAB9A, member RAS oncogene family)
- NUP153 (nucleoporin 153)
- ALCAM (activated leukocyte cell adhesion molecule)
- ARHGDIB (Rho GDP dissociation inhibitor beta)
